# bicarbonate transport

Organism: Dictyostelium discoideum
Source: Gene Ontology annotations
Aspect: biological process
Evidence codes: IEA electronic annotation

The directed movement of bicarbonate into, out of or within a cell, or between cells, by means of some agent such as a transporter or pore.

Genes annotated directly (1):
- DDB_G0270422 (hypothetical protein): involved in, IEA

Identifier: GO:0015701
Synonyms: hydrogencarbonate transport
Parent terms: is a transport
